Gtf2i (general transcription factor II I)
Mus musculus, RegNetwork

Targets (10):
- Jak2 (Janus kinase 2)
- Smad4 (SMAD family member 4)
- Yy1 (YY1 transcription factor)
- Pias2 (protein inhibitor of activated STAT 2)
- Pou5f1 (POU domain, class 5, transcription factor 1)
- Hdac3 (histone deacetylase 3)
- Stx7 (syntaxin 7)
- Srf (serum response factor)
- Fos (Fos proto-oncogene, AP-1 transcription factor subunit)
- Btk (Bruton agammaglobulinemia tyrosine kinase)
